PMC9396374-Table 4.XLSX-AR Related Genes From GeneCards-gene Symbol AR
Homo sapiens, Enrichr library Rummagene transcription factors

Study: PMC9396374
Set type: gene sets mined from supplementary tables of open-access papers
Resource: https://rummagene.com/

Genes (1268):
EGFR, FCGR1BP, IRAK4, MTHFR, FCER1A, DNAH8, ADAM8, MMP1, ZNF687, COG6, MAP2K5, CD86, CHRM2, CCN2, CST3, FKBPL, UBC, ITGAM, GIMAP6, NTRK2, SLC18A3, AKT1, CYP2C9, HRH1, DNAAF3,
CHUK, ZNF322, PYGB, RPS25, STAT5A, FAM76B, CCR4, TLR4, AHR, CCL4, BDKRB1, P2RY12, TGFBR1, NIPSNAP3B, PRKCQ, PSORS1C2, RERE, ALOX15, CXCL2, EGFL8, SENP5, C3, NLRP3, LSM2, PRTN3,
SIM2, RCSD1, TF, RAG2, CYP1A1, SETD4, ATP5MG, DSP, POU2F1, TGIF1, H4C11, LRRC43, ADO, NDFIP1, RAG1, PAPPA, TBXT, GAA, THY1, CXCL11, IL19, ID2, MRC1, IQCH, UCKL1,
HPR, UBXN7, ZBTB10, BTN2A2, CHIA, TMEM79, DSC1, NTRK3, CYP1A2, DEFB1, COTL1, CREG1, NRM, TRPC1, CSN3, ITGAL, MUC5B, CCR6, NOS2, CRLF2, MAPK3, HLA-DRB3, EMSY, AGT, LY6G5B,
RETN, MAP3K11, ZBTB38, FTO, YBX2, RNASE2, ALOX5, CD69, PITPNM2, ABT1, ATP4A, TGM3, ACE, CDHR3, PF4, PSEN2, DDAH2, PDLIM7, CYP3A5, ACADS, MMP9, BTG4, TNNI3, PRF1, TRPA1,
H4C12, CX3CL1, HLA-DQB2, GSDMA, H4C4, ADAM33, TIMD4, DIDO1, FCGR2B, HSD17B4, ATG16L1, KIF3A, GATA3, CCL1, CCR5, CCL4L2, KRT222, ARSB, IQGAP1, RHOA, HRH4, PTGDS, SUFU, CEP89, KLK7,
LTB4R, SELL, SPDEF, AKR1B1, GLI3, TPMT, MPST, CD200R1, CSN1S1, TAPBP, ORMDL3, TNFSF8, MATN2, KRT14, ARID1B, CCL11, ORAI1, PLCL1, EYA2, DNAH11, H4C14, CD79A, CXCL1, CCDC39, RBM17,
TGFBR2, HRH2, NAGLU, NDUFS2, TNFSF18, KIF17, APOA5, STAT5B, ENTPD1, NELFE, ZNF217, DDX31, RANBP6, HP, NAT1, TNFRSF10D, IFNA10, H4C8, RPP25, RTEL1, MUC2, FLNC, PDGFRA, SOCS3, SFTPA1,
MMEL1, ATXN2, ZNF507, C3AR1, CD28, IDO1, PRKAR1B, FOXP3, BCL2L1, CD80, MUC5AC, CYP4F22, PHF1, TRAF1, IFNL2, BUD13, UIMC1, SYNGAP1, ABCB5, SLC6A4, STAT6, SLAMF1, DEFB4B, VIPR2, FBXO22,
ZPR1, IKZF4, LTC4S, HLA-DOB, DNAAF5, SNAPC5, CCHCR1, KCNK2, CD200R1L, FCER1G, H1-3, ADAM10, PTAFR, CLEC16A, BRD2, DUSP12, COL15A1, ADORA3, ATP12A, CD55, JUN, SULT1A4, ERBB4, CD2AP, VIP,
KLK6, ITPKA, CXCL10, VPS11, KLK5, TESPA1, IFNGR1, RSPH1, TIPIN, FCGR1A, CXCR3, SPATA45, GSTP1, MS4A2, DNAL1, FIP1L1, LRRIQ3, ADIPOQ, TAP1, ZCCHC10, LPO, CD274, CCL2, PTPRC, MBP,
DNAJB13, CCL3L3, TAP2, CLK3, H4C16, SIK2, KLF12, PIP5K1A, TNFSF13B, IL6R, C4A, NAB2, CD93, NGF, SERPINA6, FOSL2, IL7R, CFTR, HLA-DQB1, FCRL5, CLSTN1, CD40, CREB1, CCNO, CXCL9,
TCHH, GLB1, SIK3, OLIG3, DDX39B, TCHHL1, GFRA3, CMA1, SDAD1, ICE2, BRCA2, RFXANK, PTHLH, FBN1, RNF144A, STAT3, TLR8, EGR2, ZNF346, SLC25A46, TNP1, CD19, PTGER3, HYDIN, ICOSLG,
SLCO1B3, SCGB1A1, PRM2, IL17A, GSAP, CHRDL2, SERPINB1, CDSN, ITGB1, GAL3ST2, CX3CR1, IL2RA, RAD51B, GPT, TMPPE, NFKB1, SH2B3, PLB1, THEM4, RSPH4A, KLK1, CFAP298, IL2, CCL13, IL17F,
NEK6, STARD6, IFNA6, LAYN, TNS1, DHRS7, NOD1, TBXA2R, KDR, DPY19L3, IL22, GARIN4, H2AC18, DCXR, CSTA, EZH2, DNAAF4, ECM1, CD68, TNFSF10, STX18, ALDH2, TNFRSF10B, MMP8, AAGAB,
IVL, RAB5B, CCR8, PFKFB3, CYP24A1, POSTN, IFNA17, IL6ST, NOTCH1, TAX1BP1, RASA2, BGLAP, CLCN3, CTLA4, CSF2RB, FTH1, ERBB3, ICAM2, IRF1, TEF, PPBP, AKR1E2, RNF214, PLAT, CTSE,
LTA4H, ZAP70, RAPGEFL1, SLC7A10, ZFYVE26, GPN1, HMGB1, SYCP2L, CD1D, PDE4A, AFF4, SERPINA3, RUNX3, IL9, DSG1, GPR183, TNFRSF10C, IFNA8, OVOL1, FCN2, DNAAF11, MSX1, ZMYND10, FCGR3B, ABO,
SERPINF1, SPP1, CASP3, CCR9, RBX1, TOMM40L, SKI, WDR46, TLR9, FOXR1, CD63, PHB1, WAS, KLF6, ARG1, MRGPRX3, PRXL2B, TLR3, CHI3L1, CD5, CAMK4, POU2AF1, SULT1A3, GSTT1, IL12RB2,
SULT1A2, OSTF1, KCNJ11, TGFBR3, NOS1, PHC3, H4C6, GIMAP1, LRP1, AR, PSIP1, HLA-DQA2, BDH1, PHETA1, NPY, DCAF1, CA5A, SIGLEC14, SCGB2A1, ARHGAP27, DNAH5, MTNR1A, HLA-DQA1, NTRK1, CIITA,
OSM, SFTPA2, SHH, PTTG2, TXK, LPP, LACTB, PDCL, CCDC40, CEP57, WNT2B, POU5F1, RNF39, PCDHB7, VAV3, CALCRL, DHODH, PLA2G7, VIPR1, P2RX4, SCG2, PRR5L, S100A7A, C5AR1, MYDGF,
PRDM16, CRTAP, PMP2, ATP5MGL, BCL9L, FERD3L, CD8A, HLA-DRA, TNFSF4, ANAPC1, BANF1, SPHKAP, IL12RB1, XKR6, SETDB1, PIK3CG, RELCH, SFTPB, SIN3A, RPS26P11, CTNND1, XCL1, S100A7P3, CSF1, RALGAPA1,
STK11, RPGR, ACTR1A, ODAD1, FBXL2, RBFOX3, THBD, HS3ST3B1, ADSL, CLCA1, ITK, SELP, IL6, ZFP36L1, VASH2, SKOR1, XCL2, TNFRSF1B, SERPINC1, MDC1, NOS3, H2BC5, NKAIN3, CYP2R1, IL3,
ICAM1, CISH, STK36, IFNG, H2AX, MDN1, IL18R1, CDH1, IFNA7, B3GALT4, RSPH9, SLC22A4, ELN, LRRC32, SLC22A5, AKAP11, ODAD2, SPTBN2, HLA-DRB1, RPS6KC1, RSPH3, MOB4, GNPDA1, SFTA2, CCL27,
DOP1A, PRG2, PPP1R10, PPT2, SST, IL11, DNAAF6, TGFB1, NOD2, SLC68A1, LEMD2, IKZF3, KRT16, MYB, MAPK1, PMP22, SEMA6A, SLC15A2, CD244, LEPR, CCDC91, ITGB8, SPAG1, MCIDAS, PLA2G5,
PRELID1, IFNA16, ZNF652, PLA2G4A, TNFRSF14, NSD1, CYP27B1, COPS7A, PTTG1, HLA-DRB5, NRBP1, IL5RA, NEGR1, DNAH1, IL1RAPL1, IL21R, ITPKB, RUNX1, SPN, MMP2, CYP2B6, SOD1, TNFAIP3, ADA, F2RL1,
FCN1, RING1, ATG9B, CLDN14, CFAP300, ICOS, IFNA1, TREH, RORA, TAC1, POMC, SMAD2, CCL7, ABCB1, MSI1, CXCL12, FAM193B, NANP, NGFR, ESR1, PPP2R3C, CYBB, FCER2, IL27, CRP,
EDIL3, JAK2, NPSR1, IL16, BCL2, TNF, TNFRSF10A, WDR43, ABCF1, CAMP, FAS, SLC26A2, APOA1, D2HGDH, G6PD, ADRB2, ADAM17, CARD6, ZFP64, AQP5, ADH5, LGALS9C, HAVCR2, MPO, ELANE,
MTUS2, MIER1, HIF1A, EBI3, CELF2, MEFV, RXRB, CHIT1, RARA, TCF7, PARP1, FCGR2A, ITSN2, SLCO1B7, AICDA, KMT2A, LCK, F2R, PVALB, LTA, FOXO1, EPS15, DOCK8, SVIP, POLD3,
HFE, SELE, CFD, PTGDR2, C4B, CXCL3, FLI1, PLA2G6, CTSG, IL17C, CEBPA, LGALS9B, CDC23, SERPINE1, GJA10, ENTPD6, PAK2, DAW1, KCNE3, EP300, CYP2C19, GPA33, ITGB2, SLCO1B1, CLEC7A,
TGFB3, CCL24, DNAAF1, GZMB, IRF4, GSTM5, IFT172, LGALS3, ATG4B, PDCD1, IFNA14, CD83, ITCH, LINGO4, HINFP, TLR1, VTI1B, SMAD3, TATDN3, SDHC, RPS26, IFNL1, TIMP2, MANBA, IFNA5,
VKORC1, IGF1R, DRC1, OAZ3, ENPP3, SLC9B1, SPINK5, CARD11, PHLDB1, SLC26A4, GPSM3, TRAF6, TNC, KCNG1, H4C13, CYP2C18, HDAC11, PF4V1, PSMB8, RMI2, BACH2, TPT1P8, IL7, PITX2, FCGR3A,
TLR7, XPNPEP3, PPIG, TLR6, PHF11, PNPLA6, IL1B, MAPK14, BTN2A3P, CCL20, HRH3, LTB4R2, DNAAF2, PIK3CD, LMBRD2, IL1A, TPSB2, FGL2, HLA-DMB, MRPL4, THAP4, RAD50, IFNL3, H2AC19, ATF6B,
H4C15, MUC1, NFIA, LTF, PRM3, LIME1, KCNH2, CXCR4, IL31, LRRC56, TMEM108, BCL6, ANXA1, ETS1, IL4R, IL17RB, INPP5D, CCL3L1, IFNLR1, IP6K3, IL1RN, LGALS1, DNAAF19, CD247, UCN,
ADNP, MERTK, SERPINA1, CHGA, HMOX1, IL17D, IL15, SPSB1, CCR7, CD4, NPS, ESR2, PTPN12, TNFRSF11A, SPPL3, ST14, MTRFR, PPM1A, H1-6, CXCL6, CSF2, DPP10, TBX21, STAT1, RBKS,
HLA-DOA, GSTM1, NFATC2, A2M, ADM, SNX27, LEP, HMOX2, TUSC1, AGPAT1, EDN1, CFAP126, IL1R1, PCSK7, C4B_2, DAXX, NR1H2, TSLP, BLK, RELA, SLC45A1, HNMT, DGKE, NTF4, CARMIL2,
ALOX5AP, CCL3, ATF6, PCYT1A, KIT, UPK2, IL10, TAFA2, NCF4, SPEF2, IL13RA1, IL3RA, TACR1, SUCLG2, EPO, TNFRSF8, H4C3, LRG1, CYSLTR2, GPR18, APOC3, ZPBP2, PTGER2, UBAC2, WDR36,
NINL, CCL22, KRTAP3-3, MFAP2, PTGS2, ODAD4, SCGB2A2, HAVCR1, CALCA, MC1R, PTGDR, PTPN6, IL1RAPL2, PPP2R1B, SLAMF8, CCL8, DEDD, IFNB1, RNASE3, CASP8, IL2RB, ZDHHC12, DRC2, RTF1, SEMA3A,
ARHGEF16, NRROS, AGER, ARHGAP15, TTC6, IL18, GZMH, LORICRIN, GBA1, ALB, OBP2A, NTF3, SIGLEC5, TGFB2, BTN2A1, MYD88, COX5A, ZCCHC2, GIMAP5, SULT1A1, DCAF5, PRPF6, SUPT7L, SCAMP5, VPS52,
CAPSL, C5, AQP3, RGS19, TRPV1, RGS14, LMAN2, CD14, H4C9, IL4, FGF20, PTTG3P, CCL18, FCGR2C, ABCC1, DUOX1, ADCY10, ABL2, SUOX, AP5B1, H4C2, THEMIS, GPANK1, OXA1L, TMEM232,
TJP1, ENO1, ABCB9, ZMYND8, IFT46, BCL2L12, DNAI1, IL31RA, REL, CCL5, CXCL5, SESN3, BLTP1, NR3C1, SKIC2, EGR1, OBP2B, LITAF, DDX6, CCR3, SCP2, IKBKG, MSH5, IL23R, BSND,
AQP2, B4GALT3, PFN1, GLCCI1, TGM1, HSPA4, TCF19, IL12B, RPS23, CASC3, PTPRK, PDE4D, TNFSF11, TACR2, HLA-DMA, SAPCD1, SLC26A5, NIPSNAP3A, PDC, SFTPD, DEFA5, CD34, CEP19, IL33, ITGA4,
CDX1, APOA2, IL5, ANKRD46, H4C1, PGM3, ZNF512, RYBP, FAM167A, H4C5, CACFD1, GIMAP7, RFTN2, AIRE, IFNA4, RORC, GJA1, SOCS1, CYP2D6, GPATCH1, RBFOX1, DHX16, IL15RA, PLAU, WIPF2,
IL25, STUM, CD3D, HSD11B2, KITLG, FBH1, JAK1, NFKBIL1, PPARG, MS4A1, SPRY4, NAT2, IL13, IL12A, GHITM, MICB, ODAD3, APOA4, PIP, CD2, PON1, CTRL, EPRS1, OFD1, HSPG2,
IL18RAP, RNF168, CSF3, NFATC1, NFKBIA, BAK1, TIMP1, SLC25A36, SCAMP2, TRMT10C, CRH, MRGPRX2, JAK3, MPZ, NGRN, IFNA13, DYRK4, SLPI, MAPK8, CD40LG, SLC35D1, SMARCE1, ABHD12, IL21, TH,
CCR1, DPP4, MTOR, PTGS1, CYSLTR1, ANKH, SDK1, DNAI2, HSPA8, TPSAB1, MBL2, CD163, TM9SF2, TSHZ2, MUS81, CCR2, AOC1, HSD11B1, HDC, TPRG1, TPT1, IFNA2, TPO, BCL2L11, MEIKIN,
NUB1, PROK2, IL23A, CBLN1, KIFC1, LALBA, FGF5, INS, BATF3, KLK4, FOXJ1, GZMA, FAF2, ALG9, TNFRSF1A, PPCDC, BDKRB2, SURF6, JAZF1, IFNA21, FN1, ERBB2, DMBT1, CSK, CROCC,
VCAM1, GIMAP4, TNFRSF4, S100A7, PMEL, CD164, CXCR2, MICA, PXYLP1, NOTCH4, GUSB, CD6, SMAD4, PSMB9, FAM177A1, NOX4, CXCR5, ZWILCH, TRPM8, IL13RA2, PRKCA, CHRM3, BNC2, NOX1, LGALS9,
RGL2, AHI1, ADRA2A, ADAMTS4, ATF3, TLR2, ABCA1, FCRL3, BMP6, RETREG1, TNFRSF18, CYP2D7, GAS2L2, CST6, PPARA, BDNF, FOXO3, IL10RA, LAMA3, PIGX, SYK, VEGFA, MYLK, MME, CAT,
TPD52, CCL4L1, CXCR1, PTPN22, PLCG2, KLF5, ADRA1A, HTR2A, NEU1, SIPA1, ZNF365, HMGCR, FASLG, PLA2G2A, LSM4, MAN2C1, SCGB3A2, DMXL1, POU5F1B, PPP1CB, CSDC2, CD160, FAM20C, CNR2, CFAP221,
BPIFA1, CCL26, TET2, NDUFAF1, NCSTN, DEFB4A, S100A4, KLK14, CCL17, PBX2, RTP3, CSNK2B, ST8SIA2, PHF19, TIRAP, PSMA6, MYH11, GJB2, CRTC3, PPP1R3F, TNP2, HLA-DRB4, ASCL2, NME8, DLG1,
ADAD1, VDR, LYN, NFE2L2, ATP10B, KCNE4, COX4I2, MUC4, KNG1, SLC25A33, SLC22A2, OTULIN, MIF, ASIC3, OGFOD2, DRC4, CP, TNFAIP8
